genetic imprinting
Mus musculus, Mouse Genome Informatics, Mammalian Phenotype annotations of single-gene genotypes

the process that modulates the frequency, rate or extent of the chemical reactions and pathways involving macromolecules by a mechanism that is mediated by DNA, is mitotically or meiotically heritable, or is stably self-propagated in the cytoplasm of a resting cell, and does not entail a change in DNA sequence

Identifier: MP:0003121
Synonyms: genomic imprinting
Parent terms: is a cellular phenotype
Child terms with annotated genes: maternal imprinting (25); paternal imprinting (18); abnormal imprinting (18)

Genes whose perturbation gives this phenotype (10):
- Abcb7 (ATP-binding cassette, sub-family B member 7): Abcb7<tm1.1Mdf>/Abcb7<+> PMID:16467350
- Arid4a (AT-rich interaction domain 4A): Arid4a<tm1Alb>/Arid4a<tm1Alb> PMID:17043311
- Arid4b (AT-rich interaction domain 4B): Arid4b<tm1Alb>/Arid4b<+> PMID:17043311
- Axin1 (axin 1): Axin1<Fu>/Axin1<+> PMID:12601169; Axin1<Fu>/Axin1<+> PMID:7276510
- Gnas (GNAS complex locus): Gnas<tm1Lsw>/Gnas<+> PMID:9671744
- H19 (H19, imprinted maternally expressed transcript): H19<tm7Tilg>/H19<+> PMID:9679064
- Hdac8 (histone deacetylase 8): Hdac8<tm1.2Eno>/Hdac8<+> PMID:19605684
- Igf2r (insulin-like growth factor 2 receptor): Igf2r<tm1.1Rlj>/Igf2r<+> PMID:12507915
- Kcnq1ot1 (KCNQ1 overlapping transcript 1): Kcnq1ot1<tm3Mjh>/Kcnq1ot1<+> PMID:18079696
- Snrpn (small nuclear ribonucleoprotein N): Snrpn<tm5Alb>/Snrpn<+> PMID:16397868

Further genes annotated to more specific terms (42):
- a (nonagouti)
- Airn (antisense Igf2r RNA)
- Ascl2 (achaete-scute family bHLH transcription factor 2)
- Cdkn1c (cyclin dependent kinase inhibitor 1C)
- Cited1 (Cbp/p300-interacting transactivator with Glu/Asp-rich carboxy-terminal domain 1)
- Dio3 (deiodinase, iodothyronine type III)
- Dlk1 (delta like non-canonical Notch ligand 1)
- Dnmt1 (DNA methyltransferase 1)
- Dnmt3a (DNA methyltransferase 3A)
- Dnmt3l (DNA methyltransferase 3-like)
- Ehmt2 (euchromatic histone lysine N-methyltransferase 2)
- G6pdx (glucose-6-phosphate dehydrogenase X-linked)
- Gnasas1 (GNAS antisense RNA 1)
- Grb10 (growth factor receptor bound protein 10)
- Hells (helicase, lymphoid specific)
- Igf2 (insulin-like growth factor 2)
- Magel2 (MAGE family member L2)
- Meg3 (maternally expressed 3)
- Mest (mesoderm specific transcript)
- Minute (minute imprinted gene in the Igf2 region)
- Mirc6
- Mkrn3 (makorin, ring finger protein, 3)
- Ndn (necdin, MAGE family member)
- Nnat (neuronatin)
- Peg10 (paternally expressed 10)
- Peg3 (paternally expressed 3)
- Phlda2 (pleckstrin homology like domain, family A, member 2)
- Plac1 (placental specific protein 1)
- Plagl1 (pleiomorphic adenoma gene-like 1)
- Rasgrf1 (RAS protein-specific guanine nucleotide-releasing factor 1)
- Sgce (sarcoglycan, epsilon)
- Smchd1 (SMC hinge domain containing 1)
- Snord115 (small nucleolar RNA, C/D Box 115 cluster)
- Snord116 (small nucleolar RNA, C/D box 116 cluster)
- Trappc9 (trafficking protein particle complex 9)
- Tsix (X (inactive)-specific transcript, opposite strand)
- Ube3a (ubiquitin protein ligase E3A)
- Xist (inactive X specific transcripts)
- Zfp36l3 (zinc finger protein 36, C3H type-like 3)
- Zfp42 (zinc finger protein 42)
- Zfp57 (zinc finger protein 57)
- Zfp708 (zinc finger protein 708)
